GO term: titin binding
Species: Macaca mulatta
Database: Gene Ontology annotations
Description: Binding to titin, any of a family of giant proteins found in striated and smooth muscle. In striated muscle, single titin molecules span half the sarcomere, with their N- and C-termini in the Z-disc and M-line, respectively.
Identifier: GO:0031432
Parent terms: is a cytoskeletal protein binding
Aspect: molecular function
Evidence codes: IEA electronic annotation

Genes annotated directly: enables, IEA (6):
- CALM3 (calmodulin 3)
- ANKRD23 (ankyrin repeat domain 23)
- CAPN3 (calpain 3)
- ANKRD1 (ankyrin repeat domain 1)
- TRIM63 (tripartite motif containing 63)
- ACTN2 (actinin alpha 2)
